Organism: Sus scrofa
Source: Gene Ontology annotations
Aspect: molecular function
Evidence codes: IBA biological aspect of ancestor; IEA electronic annotation

Genes annotated directly (3):
- SLC38A2 (solute carrier family 38 member 2): enables, IEA
- SLC1A4 (solute carrier family 1 member 4): enables, IEA
- SLC6A20 (solute carrier family 6 member 20): enables, IEA

Genes annotated directly: enables, IBA (5):
SLC1A2, SLC1A3, SLC1A6, SLC1A7, SLC43A2

Genes annotated directly: enables, IBA; IEA (5):
SLC6A19 SLC7A10 SLC1A5 SLC43A1 SLC7A8

Further genes annotated to more specific terms (22):
SLC38A3, SLC7A4, SLC36A2, SLC25A38, SLC6A7, MFSD12, SLC38A7, SLC6A14, SLC36A1, SLC25A13, SLC36A3, SLC38A1, SLC6A5, SLC1A1, SLC6A15, SLC38A6, SLC32A1, SLC38A5, SLC38A9, SLC6A6, SLC36A4, SFXN1

GO term: neutral L-amino acid transmembrane transporter activity
Enables the transfer of neutral L-amino acids from one side of a membrane to the other. Neutral amino acids have side chains with no charge at pH 7.3.
Identifier: GO:0015175
Synonyms: neutral amino acid transmembrane transporter activity
Parent terms: is a amino acid transmembrane transporter activity
Child terms with annotated genes: 3-sulfino-L-alanine: proton, glutamate antiporter activity (1); beta-alanine transmembrane transporter activity (2); neutral L-amino acid:sodium symporter activity (4); L-valine transmembrane transporter activity (1); L-asparagine transmembrane transporter activity (4); L-glutamine transmembrane transporter activity (8); glycine transmembrane transporter activity (8); L-isoleucine transmembrane transporter activity (1); L-leucine transmembrane transporter activity (4); L-proline transmembrane transporter activity (7); L-threonine transmembrane transporter activity (1); alanine transmembrane transporter activity (11); L-cysteine transmembrane transporter activity (2)
